Transcription factor: ZNF629 (zinc finger protein 629)
Species: Homo sapiens
Database: ChEA3 tissue library, circulatory
Content: genes co-expressed with the factor in samples of this tissue

Co-expressed genes (300):
MARK4, LZTS2, ZBTB7B, BAHD1, CIC, INPPL1, WDR24, EPN2, LDB1, NCKAP5L, CARM1, EEF2, SH3GL1, ZER1, FHIP2B, PSKH1, ZNF358, MAPK8IP3, AP2A1, NUCB1, TSC2, PIP5K1C, TBC1D9B, FAAP100, LTBR,
CC2D1A, MAPK7, ZSWIM8, RGP1, ATG9A, PACS2, ZNF513, PLD3, NKIRAS2, TSPAN11, TOLLIP, PRKCSH, SPPL2B, LRRC41, DLG4, ZBTB45, ZNF512B, DNM2, DYRK1B, MTA1, TOX2, RTL6, MED15, FBXO10, RPS6KA2,
FOXO3B, PLCD3, ZNF219, PI4KB, WDTC1, CRAT, EVI5L, CNOT12, MAN2B1, AKAP8L, MLLT1, GPSM1, DVL3, ZNF710, MBOAT7, ZMIZ2, MGRN1, AP2A2, RP11-949J7.8, KDM4B, MINK1, ULK1, TECPR2, GRAMD1A, TBKBP1,
ZBTB4, TMEM115, GTF2F1, PLXNB1, NAXD, VPS9D1, ZDHHC1, ADAMTS7, TSPAN9, ZNF768, MXD4, RXRB, G6PD, ZDHHC8, HDAC7, USP20, MICALL1, SUFU, PWWP2B, SLC16A8, TMEM129, EXOC7, CLPTM1, RUSF1, SIN3B,
ZNF319, HSF1, PIDD1, ARHGAP23, MTSS2, TBC1D22A, FAM234A, PLEKHG5, PPP6R1, MAP2K2, TTYH3, TMEM259, TPRN, PHF2, C22orf23, IRF2BP1, PPP6R2, DAPK3, BAG6, WIZ, SPATC1L, ZBTB12, OSBPL5, XAB2, DNAJC4,
MAPK3, CLDN15, ABHD17A, SCAF1, PPP1R9B, UBN1, ZFAND3, MED25, ZNF687, ZFP41, CDIP1, RHBDF1, NHERF2, BBC3, CUEDC1, CDKN1A, MST1, RAI1, MAP3K10, TAB1, CSNK1D, BTBD2, ATP13A1, ABCD1, CPSF1,
GNA12, ZNF672, ZNF524, GRINA, DEAF1, CCDC92, POLL, ASPDH, TRIOBP, ZNF865, GTPBP1, TNPO2, UPF1, FOXO6, GORASP1, ZBTB22, GNA11, SLC38A12, TMEM79, CES2, ZNF646, VWCE, RAB11FIP5, LTBP3, NLGN2,
STX5, CERS1, PXN, SLC25A6, DNAJC30, TMEM184B, DAB2IP, PRRC2A, USP21, PPP1R37, ZC3H7B, FBXL19, PNPLA2, TGFB1, SGSM3, ZNF142, NECTIN2, PIAS3, CTIF, TNFAIP1, CLCN7, BCKDK, CHPF2, PCNX3, SHC2,
PLXNB3, HDAC10, SLC39A7, ACTN4, LEMD2, MLXIP, CASKIN2, RFX1, CAMTA2, NPEPL1, ERF, TMEM256-PLSCR3, FIGNL2, MYPOP, ZNF282, TBC1D10B, PDLIM4, SPATA20, NFE2L1, NATD1, TRIP6, MAP2K7, RNF216, NACC2, RNF123,
RNF31, RARA, REXO4, KIF1C, FAM171A1, CDC42BPB, ZNF581, EPHX1, ZFTRAF1, RFNG, ASMTL, PRKAR1B, SMARCA4, PPP1R12C, CEP170B, ZNF76, BAHCC1, ACAP3, NAPA, WBP1, PNPLA6, PLPPR2, FBRS, CCDC71, INF2,
CDH24, SAMD14, NHSL3, NAGLU, TMEM94, COG1, XRCC1, DPP7, SGSH, ZNF575, COL18A1, ST3GAL3, MVB12A, DUSP8P5, TRAPPC9, CACFD1, NAA60, STIM1, PARS2, CRTC1, CACNB3, MARVELD1, P3H3, PRR12, VPS39,
STRN4, CRYL1, ATN1, NOP53, THTPA, NR1H2, LRP10, GPR162, TRIM62, NISCH, PTOV1, ATXN7L3, DCAF5, TMEM63B, BCAM, RAB11FIP3, TM9SF4, LRSAM1, PGLS, SAXO4, SYMPK, MED16, SHB, CTC-281F24.5, MEGF8
